Organism: Bos taurus
Source: Gene Ontology annotations
Aspect: biological process
Evidence codes: IBA biological aspect of ancestor

Genes annotated directly (1):
- FGGY (FGGY carbohydrate kinase domain containing): involved in, IBA

Further genes annotated to more specific terms (12):
CBR2, DCXR, DHDH, G6PD, LOC617301, NUDT5, OTOG, OTOGL, RBKS, RPIA, UXS1, XYLB

GO term: pentose metabolic process
The chemical reactions and pathways involving a pentose, any monosaccharide with a chain of five carbon atoms in the molecule.
Identifier: GO:0019321
Synonyms: pentose metabolism
Parent terms: is a monosaccharide metabolic process
Child terms with annotated genes: xylulose metabolic process (3); D-ribose metabolic process (3); pentose biosynthetic process (1); pentose catabolic process (3); arabinose metabolic process (2); D-xylose metabolic process (4)
